GO term: positive regulation of type I interferon production
Species: Sus scrofa
Database: Gene Ontology annotations
Description: Any process that activates or increases the frequency, rate, or extent of type I interferon production. Type I interferons include the interferon-alpha, beta, delta, episilon, zeta, kappa, tau, and omega gene families.
Identifier: GO:0032481
Synonyms: positive regulation of type I IFN production; up regulation of type I interferon production; up-regulation of type I interferon production; upregulation of type I interferon production
Parent terms: is a positive regulation of cytokine production; is a regulation of type I interferon production
Regulates: positively regulates type I interferon production
Child terms with annotated genes: positive regulation of interferon-alpha production (21); positive regulation of interferon-beta production (33)
Aspect: biological process
Evidence codes: IBA biological aspect of ancestor; IEA electronic annotation; ISS sequence or structural similarity

Genes annotated directly (9):
- CGAS (cyclic GMP-AMP synthase): involved in, ISS; IBA; IEA
- GAPDH (glyceraldehyde-3-phosphate dehydrogenase): involved in, ISS; IEA
- IKBKE (inhibitor of nuclear factor kappa B kinase subunit epsilon): involved in, IBA; IEA
- IRF1 (interferon regulatory factor 1): involved in, ISS; IEA
- IRF3 (interferon regulatory factor 3): involved in, IEA; ISS
- STING1 (stimulator of interferon response cGAMP interactor 1): involved in, IEA; ISS; IBA
- TBK1 (TANK binding kinase 1): involved in, IBA; IEA
- TICAM2 (TIR domain containing adaptor molecule 2): involved in, IBA
- ZCCHC3 (zinc finger CCHC-type containing 3): involved in, IBA; IEA

Genes annotated directly: involved in, IEA (20):
DDX3X, DHX33, DHX58, IRAK1, IRF5, IRF7, KPNA2, MAVS, MYD88, PBLD, PLCG2, SYK, TICAM1, TRAF3IP3, TRAF6, TRIM15, TRIM28, UAP1, USP22, XIAP

Further genes annotated to more specific terms (33):
ARRDC4, CHUK, DHX35, DHX9, HMGB2, HSP90AA1, HSPD1, IFIH1, ISG15, MMP12, NMB, NMBR, OAS1, OAS2, POLR3A, POLR3B, POLR3C, POLR3D, POLR3F, PTPN11, PTPN22, RIGI, RIOK3, RNF135, SETD2,
STAT1, TLR3, TLR4, TLR7, TLR8, TLR9, TOMM70, TRIM65
